Drosophila grimshawi: curated Gene Ontology annotations
Source: UniProt-GOA
Evidence codes: IC inferred by curator; ISS sequence or structural similarity; ND no data

D-amino acid transport (biological process, GO:0042940)
- NAAT1 (Sodium-dependent nutrient amino acid transporter 1): involved in, ISS

DNA synthesis involved in double-strand break repair via homologous recombination (biological process, GO:0043150)
- okr (DNA repair and recombination protein RAD54-like): involved in, ISS

L-tryptophan catabolic process (biological process, GO:0006569)
- v (Tryptophan 2,3-dioxygenase): involved in, ISS

Mo-molybdopterin cofactor biosynthetic process (biological process, GO:0006777)
- Uba4 (Adenylyltransferase and sulfurtransferase MOCS3): involved in, ISS
- Mocs2B (Molybdopterin synthase catalytic subunit): involved in, ISS
- mal (Molybdenum cofactor sulfurase): involved in, ISS

anaphase-promoting complex-dependent catabolic process (biological process, GO:0031145)
- GH12079 (Ubiquitin-conjugating enzyme E2 S): involved in, ISS

biological_process (biological process, GO:0008150)
- GH17809 (NFU1 iron-sulfur cluster scaffold homolog, mitochondrial): involved in, ND
- WDY (WD repeat-containing protein on Y chromosome): involved in, ND
- GH12525 (NAD(P)H-hydrate epimerase): involved in, ND
- clu (Protein clueless): involved in, ND
- GH13096 (FHIP family protein GH13096): involved in, ND
- GH23127 (WD repeat-containing protein 55 homolog): involved in, ND
- GH22748 (Protein crossbronx-like): involved in, ND
- cbx (Protein crossbronx): involved in, ND

cGMP metabolic process (biological process, GO:0046068)
- Pde6 (cGMP-specific 3',5'-cyclic phosphodiesterase): involved in, ISS

calcium ion homeostasis (biological process, GO:0055074)
- Nmdar1 (Glutamate [NMDA] receptor subunit 1): involved in, ISS

chemical synaptic transmission (biological process, GO:0007268)
- Nmdar1: involved in, ISS

chromatin organization (biological process, GO:0006325)
- Sgf11-2 (SAGA-associated factor 11 homolog 2): involved in, ISS
- Sgf11-1 (SAGA-associated factor 11 homolog 1): involved in, ISS

chromatin remodeling (biological process, GO:0006338)
- okr: involved in, ISS
- Art4 (Histone-arginine methyltransferase CARMER): involved in, ISS

cytoskeleton-dependent intracellular transport (biological process, GO:0030705)
- hook (Protein hook): involved in, ISS

determination of adult lifespan (biological process, GO:0008340)
- hook: involved in, ISS

dorsal/ventral pattern formation (biological process, GO:0009953)
- bai (Transmembrane emp24 domain-containing protein bai): involved in, ISS
- eca (Transmembrane emp24 domain-containing protein eca): involved in, ISS

double-strand break repair via homologous recombination (biological process, GO:0000724)
- okr: involved in, ISS

embryo development ending in birth or egg hatching (biological process, GO:0009792)
- kay (Transcription factor kayak): involved in, ISS

endocytosis (biological process, GO:0006897)
- hook: involved in, ISS

epigenetic regulation of gene expression (biological process, GO:0040029)
- caly (Ubiquitin carboxyl-terminal hydrolase calypso): involved in, ISS

exit from mitosis (biological process, GO:0010458)
- GH12079: involved in, ISS

flagellated sperm motility (biological process, GO:0030317)
- asun (Protein asunder): involved in, ISS

germ-line stem cell population maintenance (biological process, GO:0030718)
- mael (Protein maelstrom): involved in, ISS
- Usp36 (Ubiquitin carboxyl-terminal hydrolase 36): involved in, ISS

glucose homeostasis (biological process, GO:0042593)
- foxo (Forkhead box protein O): involved in, ISS

heterochromatin formation (biological process, GO:0031507)
- caly: involved in, ISS

imaginal disc-derived wing margin morphogenesis (biological process, GO:0008587)
- wls (Protein wntless): involved in, ISS

ionotropic glutamate receptor signaling pathway (biological process, GO:0035235)
- Nmdar1: involved in, ISS

iron-sulfur cluster assembly (biological process, GO:0016226)
- Nubp1 (Cytosolic Fe-S cluster assembly factor Nubp1 homolog): involved in, ISS
- GH10760 (Probable cytosolic Fe-S cluster assembly factor GH10760): involved in, ISS

lipid metabolic process (biological process, GO:0006629)
- sws (Neuropathy target esterase sws): involved in, ISS

long-term memory (biological process, GO:0007616)
- Nmdar1: involved in, ISS

mRNA export from nucleus (biological process, GO:0006406)
- e(y)2 (Enhancer of yellow 2 transcription factor): involved in, ISS

maintenance of mitotic sister chromatid cohesion (biological process, GO:0034088)
- GH18976 (MAU2 chromatid cohesion factor homolog): involved in, ISS
- Dgri\GH13548 (Nipped-B protein): involved in, ISS

maturation of LSU-rRNA from tricistronic rRNA transcript (SSU-rRNA, 5.8S rRNA, LSU-rRNA) (biological process, GO:0000463)
- GH13339 (Ribosome biogenesis protein WDR12 homolog): involved in, ISS
- GH25074 (Pescadillo homolog): involved in, ISS

meiotic DNA repair synthesis (biological process, GO:0000711)
- okr: involved in, ISS

meiotic metaphase chromosome alignment (biological process, GO:0051311)
- Spc25 (Kinetochore protein Spc25): involved in, ISS

meiotic spindle organization (biological process, GO:0000212)
- Spc25: involved in, ISS

membrane organization (biological process, GO:0061024)
- sws: involved in, ISS

microtubule severing (biological process, GO:0051013)
- spas (Spastin): involved in, ISS

mitochondrial DNA replication (biological process, GO:0006264)
- Dgri\GH10441 (DNA 5'-3' helicase): involved in, ISS

mitochondrial electron transport, succinate to ubiquinone (biological process, GO:0006121)
- GH20828 (Succinate dehydrogenase assembly factor 2, mitochondrial): involved in, ISS

mitochondrial translation (biological process, GO:0032543)
- mRRF2 (Ribosome-releasing factor 2, mitochondrial): involved in, ISS

mitochondrial translational elongation (biological process, GO:0070125)
- mEFG1 (Elongation factor G, mitochondrial): involved in, ISS

mitotic metaphase chromosome alignment (biological process, GO:0007080)
- Spc25: involved in, ISS

negative regulation of DNA-templated transcription (biological process, GO:0045892)
- mael: involved in, ISS
- GH24285 (Bifunctional lysine-specific demethylase and histidyl-hydroxylase NO66): involved in, ISS

negative regulation of cell growth (biological process, GO:0030308)
- foxo: involved in, ISS

negative regulation of cell population proliferation (biological process, GO:0008285)
- foxo: acts upstream of, ISS

negative regulation of insulin receptor signaling pathway (biological process, GO:0046627)
- foxo: involved in, ISS

negative regulation of macroautophagy (biological process, GO:0016242)
- Usp36: involved in, ISS

negative regulation of mitotic recombination (biological process, GO:0045950)
- WRNexo (3'-5' exonuclease): involved in, ISS

negative regulation of synaptic assembly at neuromuscular junction (biological process, GO:0045886)
- Fsn (F-box/SPRY domain-containing protein 1): involved in, ISS
- dbo (Kelch-like protein diablo): involved in, ISS

neuromuscular synaptic transmission (biological process, GO:0007274)
- Fsn: involved in, ISS

neuron apoptotic process (biological process, GO:0051402)
- sws: involved in, ISS

neutral amino acid transport (biological process, GO:0015804)
- NAAT1: involved in, ISS

nuclear-transcribed mRNA catabolic process, nonsense-mediated decay (biological process, GO:0000184)
- GH11308 (Nonsense-mediated mRNA decay factor SMG8): involved in, ISS

olfactory learning (biological process, GO:0008355)
- Nmdar1: involved in, ISS

oogenesis (biological process, GO:0048477)
- wuho (tRNA (guanine-N(7)-)-methyltransferase non-catalytic subunit wuho): involved in, ISS

peptidyl-arginine methylation, to asymmetrical-dimethyl arginine (biological process, GO:0019919)
- Art4: involved in, ISS

periodic partitioning by pair rule gene (biological process, GO:0007366)
- lilli (AF4/FMR2 family member lilli): involved in, ISS

phosphatidylcholine metabolic process (biological process, GO:0046470)
- sws: involved in, ISS

photoreceptor cell differentiation (biological process, GO:0046530)
- flower (Calcium channel flower): involved in, ISS

piRNA processing (biological process, GO:0034587)
- mael: involved in, ISS

positive regulation of DNA-templated transcription (biological process, GO:0045893)
- Sgf11-2: involved in, ISS
- Eaf (Ell-associated factor Eaf): involved in, ISS
- Sgf11-1: involved in, ISS

positive regulation of Wnt signaling pathway (biological process, GO:0030177)
- wls: involved in, ISS

positive regulation of microtubule polymerization (biological process, GO:0031116)
- Jupiter (Microtubule-associated protein Jupiter): involved in, ISS

positive regulation of protein secretion (biological process, GO:0050714)
- wls: involved in, ISS

positive regulation of transcription by RNA polymerase II (biological process, GO:0045944)
- e(y)2: involved in, ISS

primary miRNA processing (biological process, GO:0031053)
- Ars2 (Serrate RNA effector molecule homolog): involved in, ISS

protein N-linked glycosylation (biological process, GO:0006487)
- GH21310 (Dolichyl-diphosphooligosaccharide--protein glycosyltransferase subunit 4): involved in, ISS

protein adenylylation (biological process, GO:0018117)
- GH10751 (Protein adenylyltransferase Fic): involved in, ISS

protein autoprocessing (biological process, GO:0016540)
- hh (Protein hedgehog): involved in, ISS

protein deglycosylation (biological process, GO:0006517)
- GH22932 (Putative N(4)-(beta-N-acetylglucosaminyl)-L-asparaginase GH22932): involved in, ISS

protein deubiquitination (biological process, GO:0016579)
- Usp36: involved in, ISS

protein maturation (biological process, GO:0051604)
- Ciao1 (Probable cytosolic iron-sulfur protein assembly protein Ciao1): involved in, ISS

protein-FAD linkage (biological process, GO:0018293)
- GH20828: involved in, ISS

regulation of DNA-templated transcription (biological process, GO:0006355)
- Art4: involved in, ISS
- lilli: involved in, ISS
- foxo: involved in, ISS

regulation of cell population proliferation (biological process, GO:0042127)
- RpS21 (Small ribosomal subunit protein eS21): involved in, ISS

regulation of circadian sleep/wake cycle, sleep (biological process, GO:0045187)
- qvr (UPAR/Ly6 domain-containing protein qvr): involved in, ISS

regulation of cytoskeleton organization (biological process, GO:0051493)
- lilli: involved in, ISS

regulation of double-strand break repair via homologous recombination (biological process, GO:0010569)
- GH24089 (Regulator of telomere elongation helicase 1 homolog): involved in, ISS

regulation of fertilization (biological process, GO:0080154)
- asun: involved in, ISS

regulation of intracellular protein transport (biological process, GO:0033157)
- wls: involved in, ISS

regulation of lipid metabolic process (biological process, GO:0019216)
- foxo: involved in, ISS

regulation of lipid transport (biological process, GO:0032368)
- lilli: involved in, ISS

regulation of membrane potential (biological process, GO:0042391)
- Nmdar1: involved in, ISS

regulation of mitotic cell cycle (biological process, GO:0007346)
- asun: involved in, ISS

regulation of transcription by RNA polymerase II (biological process, GO:0006357)
- ATbp (AT-rich binding protein): involved in, ISS

regulation of translational initiation (biological process, GO:0006446)
- eIF3b (Eukaryotic translation initiation factor 3 subunit B): involved in, ISS
- eIF3a (Eukaryotic translation initiation factor 3 subunit A): involved in, ISS
- eIF3d2 (Eukaryotic translation initiation factor 3 subunit D-2): involved in, ISS
- eIF3d1 (Eukaryotic translation initiation factor 3 subunit D-1): involved in, ISS

regulatory ncRNA-mediated gene silencing (biological process, GO:0031047)
- mael: involved in, ISS

regulatory ncRNA-mediated post-transcriptional gene silencing (biological process, GO:0035194)
- Ars2: involved in, ISS

response to gravity (biological process, GO:0009629)
- shep (Protein alan shepard): involved in, ISS

response to ionizing radiation (biological process, GO:0010212)
- okr: involved in, ISS

ribosome disassembly (biological process, GO:0032790)
- mRRF2: involved in, ISS

segment polarity determination (biological process, GO:0007367)
- wls: involved in, ISS
- hh: involved in, ISS

smoothened signaling pathway (biological process, GO:0007224)
- iHog (Interference hedgehog): involved in, ISS

sodium ion transport (biological process, GO:0006814)
- NAAT1: involved in, ISS

somatic stem cell population maintenance (biological process, GO:0035019)
- Usp36: involved in, ISS

sperm individualization (biological process, GO:0007291)
- soti (Male-specific protein scotti): involved in, ISS

spermatogenesis (biological process, GO:0007283)
- wuho: involved in, ISS
- mael: involved in, ISS

synaptic vesicle endocytosis (biological process, GO:0048488)
- flower: involved in, ISS

tRNA splicing, via endonucleolytic cleavage and ligation (biological process, GO:0006388)
- cbc (Protein CLP1 homolog): involved in, ISS

tRNA thio-modification (biological process, GO:0034227)
- GH10624 (Cytoplasmic tRNA 2-thiolation protein 2): involved in, ISS
- GH20281 (Cytoplasmic tRNA 2-thiolation protein 1): involved in, ISS

tRNA wobble uridine modification (biological process, GO:0002098)
- GH10624: involved in, ISS
- GH20281: involved in, ISS

trehalose transport (biological process, GO:0015771)
- Tret1 (Facilitated trehalose transporter Tret1): involved in, ISS

Golgi membrane (cellular component, GO:0000139)
- wls: located in, ISS

NMDA selective glutamate receptor complex (cellular component, GO:0017146)
- Nmdar1: part of, ISS

Ndc80 complex (cellular component, GO:0031262)
- Spc25: part of, ISS

P granule (cellular component, GO:0043186)
- mael: located in, ISS

PR-DUB complex (cellular component, GO:0035517)
- caly: part of, ISS

PeBoW complex (cellular component, GO:0070545)
- GH13339: part of, ISS

SAGA complex (cellular component, GO:0000124)
- Sgf11-2: part of, ISS
- Sgf11-1: part of, ISS
- e(y)2: part of, ISS

SMC loading complex (cellular component, GO:0032116)
- GH18976: part of, ISS
- Dgri\GH13548: part of, ISS

cellular_component (cellular component, GO:0005575)
- GH17809: is active in, ND
- WDY: is active in, ND
- cue (Protein cueball): is active in, ND
- GH12525: is active in, ND
- clu: is active in, ND
- GH13096: is active in, ND
- GH23127: is active in, ND
- GH22748: is active in, ND
- cbx: is active in, ND

centrosome (cellular component, GO:0005813)
- spas: located in, ISS

chromatin (cellular component, GO:0000785)
- GH18976: located in, ISS
- caly: located in, ISS

cytoplasm (cellular component, GO:0005737)
- asun: located in, ISS
- PrBP (Probable cGMP 3',5'-cyclic phosphodiesterase subunit delta): located in, ISS
- king-tubby (Protein king tubby): located in, ISS
- Art4: located in, ISS
- wuho: located in, ISS
- IntS3 (Integrator complex subunit 3 homolog): located in, ISS
- mael: located in, ISS
- RpS21: located in, ISS
- Jupiter: located in, ISS
- hh: located in, ISS
- foxo: located in, ISS
- GH18973 (Diacylglycerol kinase eta): located in, ISS

cytosol (cellular component, GO:0005829)
- Uba4: located in, ISS
- Mocs2B: located in, ISS
- Nubp1: located in, ISS
- Jupiter: located in, ISS
- GH10624: located in, ISS
- GH20281: located in, ISS

endoplasmic reticulum membrane (cellular component, GO:0005789)
- wls: located in, ISS
- sws: located in, ISS; is active in, ISS
- Ddrgk1 (DDRGK domain-containing protein 1): located in, ISS

endosome (cellular component, GO:0005768)
- hook: located in, ISS
- flower: located in, ISS

endosome membrane (cellular component, GO:0010008)
- wls: located in, ISS

eukaryotic translation initiation factor 3 complex (cellular component, GO:0005852)
- eIF3b: part of, ISS
- eIF3a: part of, ISS
- eIF3d2: part of, ISS
- eIF3d1: part of, ISS

extracellular region (cellular component, GO:0005576)
- Manf (Mesencephalic astrocyte-derived neurotrophic factor homolog): located in, ISS

female germ cell nucleus (cellular component, GO:0001674)
- wuho: located in, ISS

lysosome (cellular component, GO:0005764)
- GH22932: located in, ISS

male germ cell nucleus (cellular component, GO:0001673)
- wuho: located in, ISS

membrane (cellular component, GO:0016020)
- GH10751: located in, ISS
- Ras85D (Ras-like protein 1): located in, ISS
- iHog: located in, ISS
- Pde6: located in, ISS

membrane raft (cellular component, GO:0045121)
- qvr: located in, ISS

microtubule associated complex (cellular component, GO:0005875)
- Jupiter: part of, ISS

mitochondrial intermembrane space (cellular component, GO:0005758)
- HtrA2 (Serine protease HTRA2, mitochondrial): located in, ISS

mitochondrial membrane (cellular component, GO:0031966)
- HtrA2: located in, ISS

mitochondrial nucleoid (cellular component, GO:0042645)
- Dgri\GH10441: located in, ISS

mitochondrial outer membrane (cellular component, GO:0005741)
- Pgam5 (Serine/threonine-protein phosphatase Pgam5, mitochondrial): located in, ISS

mitochondrion (cellular component, GO:0005739)
- GH20828: located in, ISS

molybdopterin synthase complex (cellular component, GO:1990140)
- Mocs2B: part of, ISS

neuromuscular junction (cellular component, GO:0031594)
- wls: located in, ISS
- Fsn: located in, ISS

nuclear pore (cellular component, GO:0005643)
- e(y)2: part of, ISS

nucleolus (cellular component, GO:0005730)
- GH25074: located in, ISS
- Usp36: located in, ISS

nucleoplasm (cellular component, GO:0005654)
- GH18976: located in, ISS
- Eaf: located in, ISS
- GH25074: located in, ISS
- Ars2: located in, ISS

nucleus (cellular component, GO:0005634)
- GH18976: located in, ISS
- asun: located in, ISS
- PrBP: located in, ISS
- king-tubby: located in, ISS
- GH24089: located in, ISS
- okr: located in, ISS
- Art4: located in, ISS
- wuho: located in, ISS
- IntS3: located in, ISS
- Spc25: located in, ISS
- caly: located in, ISS
- mael: located in, ISS
- Eaf: located in, ISS
- Jupiter: located in, ISS
- kay: located in, ISS
- hh: located in, ISS
- GH24285: located in, ISS
- ATbp: located in, ISS
- lilli: located in, ISS
- foxo: located in, ISS
- ohgt (Protein cereblon): located in, ISS
- WRNexo: located in, ISS

oligosaccharyltransferase complex (cellular component, GO:0008250)
- GH21310: part of, ISS

perinuclear region of cytoplasm (cellular component, GO:0048471)
- mael: located in, ISS

plasma membrane (cellular component, GO:0005886)
- wls: located in, ISS
- Snmp1 (Sensory neuron membrane protein 1): located in, ISS
- Ras85D: located in, ISS
- Nmdar1: located in, ISS
- Tret1: located in, ISS
- hh: located in, ISS
- Pde6: located in, ISS
- NAAT1: located in, IC PMID:18718864
- qvr: located in, ISS

postsynaptic density (cellular component, GO:0014069)
- Nmdar1: located in, ISS

postsynaptic membrane (cellular component, GO:0045211)
- wls: located in, ISS
- Nmdar1: located in, ISS

presynaptic membrane (cellular component, GO:0042734)
- wls: located in, ISS
- flower: located in, ISS

ribosome (cellular component, GO:0005840)
- RpS21: located in, ISS

rough endoplasmic reticulum (cellular component, GO:0005791)
- RpS21: located in, ISS

synapse (cellular component, GO:0045202)
- Fsn: located in, ISS
- hook: located in, ISS

synaptic vesicle membrane (cellular component, GO:0030672)
- wls: located in, ISS
- flower: located in, ISS

tRNA-intron endonuclease complex (cellular component, GO:0000214)
- cbc: part of, ISS

2-oxoglutarate-dependent dioxygenase activity (molecular function, GO:0016706)
- GH24285: enables, ISS

3',5'-cyclic-GMP phosphodiesterase activity (molecular function, GO:0047555)
- Pde6: enables, ISS

3'-5' exonuclease activity (molecular function, GO:0008408)
- WRNexo: enables, ISS

5'-3' DNA helicase activity (molecular function, GO:0043139)
- Dgri\GH10441: enables, ISS

AMPylase activity (molecular function, GO:0070733)
- GH10751: enables, ISS

ATP binding (molecular function, GO:0005524)
- GH24089: enables, ISS

ATP hydrolysis activity (molecular function, GO:0016887)
- okr: enables, ISS

D-amino acid transmembrane transporter activity (molecular function, GO:0042943)
- NAAT1: enables, ISS

DNA binding (molecular function, GO:0003677)
- kay: enables, ISS

DNA helicase activity (molecular function, GO:0003678)
- GH24089: enables, ISS

DNA-binding transcription factor activity (molecular function, GO:0003700)
- foxo: enables, ISS

GPI anchor binding (molecular function, GO:0034235)
- qvr: enables, ISS

GTPase activity (molecular function, GO:0003924)
- mRRF2: enables, ISS
- Ras85D: enables, ISS
- mEFG1: enables, ISS

L-tryptophan 2,3-dioxygenase activity (molecular function, GO:0004833)
- v: enables, ISS

N4-(beta-N-acetylglucosaminyl)-L-asparaginase activity (molecular function, GO:0003948)
- GH22932: enables, ISS

Wnt-protein binding (molecular function, GO:0017147)
- wls: enables, ISS

alcohol dehydrogenase (NAD+) activity (molecular function, GO:0004022)
- Adh (Alcohol dehydrogenase): enables, ISS

amino acid:sodium symporter activity (molecular function, GO:0005283)
- NAAT1: enables, ISS

carboxylic ester hydrolase activity (molecular function, GO:0052689)
- sws: enables, ISS

cholesterol-protein transferase activity (molecular function, GO:0140853)
- hh: enables, ISS

chromatin binding (molecular function, GO:0003682)
- caly: enables, ISS

chromatin insulator sequence binding (molecular function, GO:0043035)
- e(y)2: enables, ISS

cysteine-type deubiquitinase activity (molecular function, GO:0004843)
- caly: enables, ISS
- Usp36: enables, ISS

endopeptidase activity (molecular function, GO:0004175)
- hh: enables, ISS

glutamate-gated receptor activity (molecular function, GO:0004970)
- Nmdar1: enables, ISS

heme binding (molecular function, GO:0020037)
- v: enables, ISS

heparin binding (molecular function, GO:0008201)
- iHog: enables, ISS

histone H3K36 demethylase activity (molecular function, GO:0051864)
- GH24285: enables, ISS

histone H3K4me/H3K4me2/H3K4me3 demethylase activity (molecular function, GO:0034647)
- GH24285: enables, ISS

histone H3R17 methyltransferase activity (molecular function, GO:0035642)
- Art4: enables, ISS

histone H3R2 methyltransferase activity (molecular function, GO:0070611)
- Art4: enables, ISS

histone H3R26 methyltransferase activity (molecular function, GO:0140903)
- Art4: enables, ISS

iron ion binding (molecular function, GO:0005506)
- GH24285: enables, ISS

iron-sulfur cluster binding (molecular function, GO:0051536)
- Nubp1: enables, ISS

methylthioribulose 1-phosphate dehydratase activity (molecular function, GO:0046570)
- GH11851 (Probable methylthioribulose-1-phosphate dehydratase): enables, ISS

microtubule binding (molecular function, GO:0008017)
- hook: enables, ISS
- Jupiter: enables, ISS
- spas: enables, ISS

microtubule severing ATPase activity (molecular function, GO:0008568)
- spas: enables, ISS

molecular_function (molecular function, GO:0003674)
- GH17809: enables, ND
- WDY: enables, ND
- cue: enables, ND
- GH12525: enables, ND
- clu: enables, ND
- GH13096: enables, ND
- GH23127: enables, ND
- GH22748: enables, ND
- cbx: enables, ND

molybdenum cofactor sulfurtransferase activity (molecular function, GO:0008265)
- mal: enables, ISS

molybdopterin synthase activity (molecular function, GO:0030366)
- Mocs2B: contributes to, ISS

molybdopterin-synthase sulfurtransferase activity (molecular function, GO:0061604)
- Uba4: enables, ISS

neutral L-amino acid transmembrane transporter activity (molecular function, GO:0015175)
- NAAT1: enables, ISS

phosphatidylcholine lysophospholipase A1 activity (molecular function, GO:0004622)
- sws: enables, ISS

protein homodimerization activity (molecular function, GO:0042803)
- iHog: enables, ISS

protein serine/threonine phosphatase activity (molecular function, GO:0004722)
- fig (Protein phosphatase PTC7 homolog fig): enables, ISS

protein-arginine omega-N asymmetric methyltransferase activity (molecular function, GO:0035242)
- Art4: enables, ISS

protein-arginine omega-N monomethyltransferase activity (molecular function, GO:0035241)
- Art4: enables, ISS

protein-arginine omega-N symmetric methyltransferase activity (molecular function, GO:0035243)
- Art7 (Protein arginine N-methyltransferase 7): enables, ISS

ribosome binding (molecular function, GO:0043022)
- RpS21: enables, ISS

single-stranded DNA binding (molecular function, GO:0003697)
- Dgri\GH10441: enables, ISS

structural constituent of cytoskeleton (molecular function, GO:0005200)
- Jupiter: enables, ISS

tRNA binding (molecular function, GO:0000049)
- GH20281: enables, ISS

transcription cis-regulatory region binding (molecular function, GO:0000976)
- mael: enables, ISS

transcription coregulator activity (molecular function, GO:0003712)
- lilli: enables, ISS

translation elongation factor activity (molecular function, GO:0003746)
- mEFG1: enables, ISS

translation initiation factor activity (molecular function, GO:0003743)
- eIF3b: enables, ISS
- eIF3a: enables, ISS
- eIF3d2: enables, ISS
- eIF3d1: enables, ISS

trehalose transmembrane transporter activity (molecular function, GO:0015574)
- Tret1: enables, ISS

zinc ion binding (molecular function, GO:0008270)
- GH11851: enables, ISS
